Organism: Mus musculus
Source: MSigDB 2026.2.Mm, GO biological process

Members (7):
- Sfxn5 (sideroflexin 5)
- Slc13a2 (solute carrier family 13 (sodium-dependent dicarboxylate transporter), member 2)
- Slc13a3 (solute carrier family 13 (sodium-dependent dicarboxylate transporter), member 3)
- Slc13a5 (solute carrier family 13 (sodium-dependent citrate transporter), member 5)
- Slc25a1 (solute carrier family 25 (mitochondrial carrier, citrate transporter), member 1)
- Slc35g1 (solute carrier family 35, member G1)
- Umod (uromodulin)

Gene list: GOBP_TRICARBOXYLIC_ACID_TRANSPORT
tricarboxylic acid transport
Exact source: GO:0006842
